Organism: Arabidopsis thaliana
Source: Gene Ontology annotations
Aspect: molecular function
Evidence codes: IEA electronic annotation

Genes annotated directly (1):
- AGT (alanine:glyoxylate aminotransferase): enables, IEA

Further genes annotated to more specific terms (10):
- AGT2 (alanine:glyoxylate aminotransferase 2)
- AGT3 (alanine:glyoxylate aminotransferase 3)
- AlaAT1 (alanine aminotransferas)
- ALAAT2 (alanine aminotransferase 2)
- AOAT2 (alanine-2-oxoglutarate aminotransferase 2)
- GGT1
- PYD4 (PYRIMIDINE 4)
- TAA1 (uncharacterized protein)
- TAR1 (tryptophan aminotransferase related 1)
- TAR2 (tryptophan aminotransferase related 2)

GO term: L-alanine:oxo-acid transaminase activity
Catalysis of the reaction: L-alanine + a 2-oxocarboxylate = an L-alpha-amino acid + pyruvate.
Identifier: GO:0047635
Synonyms: alanine-oxo-acid aminotransferase activity
Parent terms: is a amino acid transaminase activity
Child terms with annotated genes: L-alanine:2-oxoglutarate transaminase activity (5); L-serine:pyruvate transaminase activity (1); L-alanine:glyoxylate transaminase activity (6); L-phenylalanine:pyruvate transaminase activity (1); L-tryptophan:pyruvate transaminase activity (3)
